Organism: Gallus gallus
Source: miRDB v6.0
Method: targets predicted by MirTarget, scored from 50 to 100; a score above 80 is most likely real

Predicted targets, score 80 to 90 (40):
- A4GALT (alpha 1,4-galactosyltransferase)
- C2orf42 (C2orf42 homolog)
- CDK18 (cyclin dependent kinase 18)
- CDR2L (cerebellar degeneration related protein 2 like)
- DCTN4 (dynactin subunit 4)
- DGKG (diacylglycerol kinase gamma)
- DGKQ (diacylglycerol kinase theta)
- DMAP1 (DNA methyltransferase 1 associated protein 1)
- EAF1 (ELL associated factor 1)
- FAM114A1 (family with sequence similarity 114 member A1)
- FAM129A (family with sequence similarity 129 member A)
- FAM155B (family with sequence similarity 155 member B)
- FDFT1 (farnesyl-diphosphate farnesyltransferase 1)
- FOXK1 (forkhead box K1)
- GNAO1 (G protein subunit alpha o1)
- GPR180 (G protein-coupled receptor 180)
- HS1BP3 (HCLS1 binding protein 3)
- KBTBD2 (kelch repeat and BTB domain containing 2)
- KIAA0930 (KIAA0930)
- LOC100857573 (dual specificity protein phosphatase 13 isoform MDSP-like)
- LYPLA2 (lysophospholipase 2)
- MORN4 (MORN repeat containing 4)
- NATD1 (N-acetyltransferase domain containing 1)
- OPHN1 (oligophrenin 1)
- ORC5 (origin recognition complex subunit 5)
- PAFAH1B2 (platelet activating factor acetylhydrolase 1b catalytic subunit 2)
- PLA2G15 (phospholipase A2 group XV)
- PLAGL2 (PLAG1 like zinc finger 2)
- PLN (phospholamban)
- PPP1R16B (protein phosphatase 1 regulatory subunit 16B)
- RNF11 (ring finger protein 11)
- SCAMP2 (secretory carrier membrane protein 2)
- SEC14L5 (SEC14 like lipid binding 5)
- SLC46A1 (solute carrier family 46 member 1)
- TMEM86A (transmembrane protein 86A)
- TTI2 (TELO2 interacting protein 2)
- UBR2 (ubiquitin protein ligase E3 component n-recognin 2)
- VWC2L (von Willebrand factor C domain containing 2 like)
- ZBTB43 (zinc finger and BTB domain containing 43)
- ZHX2 (zinc fingers and homeoboxes 2)

Predicted targets, score 90 to 100 (10):
VDR, TRAM2, HCN2, LOC428335, MYL3, NHLH1, SMIM15, TCF12, UHRF1BP1L, CECR1

Transcript models since retired from RefSeq, score 80 or more (37):
XM_003642684, XM_004942683, XM_004942684, XM_004942685, XM_004942686, XM_004948010, XM_015274682, XM_015278767, XM_015283162, XM_015287955, XM_015287956, XM_015289542, XM_015289543, XM_015289544, XM_015289545, XM_015289547, XM_015290446, XM_015291252, XM_015292729, XM_015292730, XM_015294777, XM_015296458, XM_015297072, XM_015297488, XM_015297491,
XM_015298163, XM_015298164, XM_015298166, XM_015298167, XM_015298168, XM_015298169, XM_015298170, XM_015298171, XM_015298359, XM_417326, XM_421969, XM_425837

microRNA: gga-miR-1600
